# hypertrophic cardiomyopathy 15

Organism: Caenorhabditis elegans
Source: Alliance of Genome Resources disease annotations
Evidence codes: IEA electronic annotation

A familial hypertrophic cardiomyopathy that has material basis in heterozygous mutation in the vinculin gene (VCL) on chromosome 10q22.

Associated genes (1):
- deb-1 (Vinculin): implicated via orthology, IEA based on VCL (Hsa)

Identifier: DOID:0110321
Synonyms: cardiomyopathy familial hypertrophic 15; CMH15
Parent terms: is a familial hypertrophic cardiomyopathy
